# surfactant secretion

Organism: Sus scrofa
Source: Gene Ontology annotations
Aspect: biological process
Evidence codes: IEA electronic annotation

The regulated release of surfactant by a cell or tissue.

Genes annotated directly (2):
- TMEM63A (transmembrane protein 63A): involved in, IEA
- TMEM63B (transmembrane protein 63B): involved in, IEA

Identifier: GO:0160069
Parent terms: is a secretion; part of surfactant homeostasis
